GO term: N-acetylneuraminate lyase activity
Species: Sus scrofa
Database: Gene Ontology annotations
Description: Catalysis of the reaction: N-acetylneuraminate = N-acetyl-D-mannosamine + pyruvate.
Identifier: GO:0008747
Parent terms: is a oxo-acid-lyase activity
Aspect: molecular function
Evidence codes: IBA biological aspect of ancestor; IDA direct assay; IEA electronic annotation; ISS sequence or structural similarity

Genes annotated directly (1):
- NPL (N-acetylneuraminate pyruvate lyase): enables, IDA PMID:11737202; IDA PMID:8828820; IEA; ISS; 1 more
